# positive regulation of ovarian follicle development

Organism: Homo sapiens
Source: Gene Ontology annotations
Aspect: biological process
Evidence codes: IEA electronic annotation; ISS sequence or structural similarity

Any process that activates or increases the frequency, rate or extent of ovarian follicle development.

Genes annotated directly (2):
- ZP3 (zona pellucida glycoprotein 3): involved in, ISS
- RAC1 (Rac family small GTPase 1): involved in, IEA

Identifier: GO:2000386
Parent terms: is a positive regulation of developmental process; is a regulation of ovarian follicle development
Regulates: positively regulates ovarian follicle development
